Gene list: Ovarian cyst
Species: Homo sapiens
Database: Enrichr library PheWeb 2019
Set type: genes mapped to variants associated with a trait
Resource: http://pheweb.sph.umich.edu/

Genes (23):
- BCAT1 (branched chain amino acid transaminase 1)
- BFSP1 (beaded filament structural protein 1)
- CNGB3 (cyclic nucleotide gated channel subunit beta 3)
- CNR1 (cannabinoid receptor 1)
- COL4A1 (collagen type IV alpha 1 chain)
- FHIT (fragile histidine triad diadenosine triphosphatase)
- HTR7 (5-hydroxytryptamine receptor 7)
- KIF14 (kinesin family member 14)
- NBEA (neurobeachin)
- NCOR2 (nuclear receptor corepressor 2)
- NKD2 (NKD inhibitor of Wnt signaling pathway 2)
- OR4C12 (olfactory receptor family 4 subfamily C member 12)
- PCSK2 (proprotein convertase subtilisin/kexin type 2)
- PLXNA4 (plexin A4)
- RPE65 (retinoid isomerohydrolase RPE65)
- SNRPA (small nuclear ribonucleoprotein polypeptide A)
- TERF2IP (TERF2 interacting protein)
- THADA (THADA armadillo repeat containing)
- TMEM229A (transmembrane protein 229A)
- UGT8 (UDP glycosyltransferase 8)
- WWOX (WW domain containing oxidoreductase)
- ZFX (zinc finger protein X-linked)
- ZHX2 (zinc fingers and homeoboxes 2)
